Organism: Caenorhabditis elegans
Source: Gene Ontology annotations
Aspect: biological process
Evidence codes: IBA biological aspect of ancestor; IDA direct assay; IEA electronic annotation; IGI genetic interaction; IMP mutant phenotype; NAS non-traceable author statement

Genes annotated directly (98):
- acy-4 (adenylate cyclase): acts upstream of, IMP (has input str-1) PMID:18832350
- atf-4 (Transcription factor atf-4 homolog): involved in, IMP (part of hydrogen sulfide biosynthetic process; has input cth-2) PMID:35181679
- atfs-1 (Stress activated transcription factor atfs-1): involved in, IMP (happens during defense response to Gram-negative bacterium; has input irg-1; happens during defense response to Gram-negative bacterium; has input abf-2; happens during defense response to Gram-negative bacterium) PMID:25274306
- atx-2 (Ataxin-2 homolog;Sm domain-containing protein): involved in, IMP (has input glp-1; has input rme-2) PMID:15342467
- brap-2 (BRCA1-associated protein homolog 2): involved in, IMP (part of response to oxidative stress; has input gst-4) PMID:28600327
- car-1 (Protein LSM14 homolog car-1): involved in, IMP PMID:18430416
- ceh-19 (Homeobox protein ceh-19): involved in, IMP (has input flp-2) PMID:23315936
- ceh-23 (Homeobox protein ceh-23): involved in, IGI with isp-1 PMID:28560849
- cog-1 (Homeobox domain-containing protein): involved in, IGI with die-1, cog-1 (has input lim-6; results in specification of ASER; results in specification of ASEL; part of neuron development involved in amphid sensory organ development) PMID:16099833; IMP (has input cog-1; results in specification of ASER) PMID:16099833
- cyd-1 (G1/S-specific cyclin-D): involved in, IMP (occurs in gonad; has input fkh-6; has input rnr-1; part of gonad development) PMID:16198291
- daf-11 (Receptor-type guanylate cyclase daf-11;guanylate cyclase): acts upstream of, IMP (has input str-1) PMID:18832350 | involved in, IGI with daf-16 (has input sod-3) PMID:19489741; IMP (has input sod-3) PMID:19489741; IMP (has input pde-1; happens during cellular response to cGMP) PMID:19489741; IMP (has input daf-7; occurs in ASI; occurs in ASJ) PMID:25303524
- daf-16 (Forkhead box protein O): involved in, NAS PMID:16777605; IMP (has input lys-7; has input lys-8; has input spp-1; has input K08D8.5; has input clec-85) PMID:17526726; IMP (has input sod-3; has input sip-1; has input mtl-1; has input lys-7) PMID:21531333
- daf-2 (Insulin-like receptor subunit beta;Protein kinase domain-containing protein;receptor protein-tyrosine kinase): involved in, IMP (has input sod-3) PMID:19489741
- daf-7 (Dauer larva development regulatory growth factor daf-7): involved in, IMP (has input ins-7) PMID:19489741; IMP (has input pde-1; happens during cellular response to cGMP) PMID:19489741
- dbl-1 (Protein dbl-1): involved in, IMP (has input rnt-1) PMID:18158917
- die-1 (C2H2-type domain-containing protein): involved in, IGI with cog-1, cog-1 (has input lim-6; results in specification of ASER; results in specification of ASEL; part of neuron development involved in amphid sensory organ development) PMID:16099833; IMP (has input lim-6; results in specification of ASER; part of neuron development involved in amphid sensory organ development; has input gcy-5) PMID:16099833; IMP (occurs in ASE; has input gcy-5) PMID:20923973
- dkf-1 (Serine/threonine-protein kinase dkf-1): involved in, IMP (has input ilys-2) PMID:27184844
- egl-4 (cGMP-dependent protein kinase;cGMP-dependent protein kinase egl-4): acts upstream of, IMP (has input str-1; has input str-3) PMID:18832350
- ehn-3 (Zinc finger protein ehn-3): involved in, IMP PMID:15294864
- eif-2A (Eukaryotic translation initiation factor 2A): involved in, IGI with gcn-2 PMID:23692540; IMP PMID:23692540
- fbf-1 (Fem-3 mRNA-binding factor 1): involved in, IMP PMID:19146813
- fem-3 (Sex-determination protein fem-3): involved in, IMP (has input rme-2) PMID:15342467
- fos-1 (Transcription factor fos-1): involved in, IMP (has input hlh-2) PMID:21784067; IMP (happens during WBls:0000041; happens during response to starvation; has input aqp-1; has input aqp-1; has input dod-6) PMID:23352664
- gck-3 (Germinal center kinase 3): acts upstream of positive effect, IMP (has input gpdh-1; part of cellular hyperosmotic salinity response) PMID:23076791
- gcn-1 (TOG domain-containing protein): acts upstream of positive effect, IMP (has input gpdh-1; part of hyperosmotic salinity response) PMID:23076791
- gcn-2 (Eukaryotic translation initiation factor 2-alpha kinase gcn-2): acts upstream of positive effect, IMP (has input gpdh-1; part of hyperosmotic salinity response) PMID:23076791
- gld-3 (Defective in germ line development protein 3): involved in, IMP PMID:19461891
- glp-1 (glp-1/Notch intracellular domain): involved in, IMP (has input vit-2) PMID:26963674
- gls-1 (Germline survival defective-1): involved in, IMP PMID:19461891
- gpa-12 (Guanine nucleotide-binding protein alpha-12 subunit): involved in, IMP (has input nlp-29; part of defense response to fungus) PMID:22470487
- gpa-2 (Guanine nucleotide-binding protein alpha-2 subunit): involved in, IGI with gap-3 (has input daf-7; happens during defense response to Gram-negative bacterium; occurs in ASJ; occurs in ASI) PMID:25303524; IMP (has input daf-7; happens during defense response to Gram-negative bacterium; occurs in ASJ) PMID:25303524
- gpa-3 (Guanine nucleotide-binding protein alpha-3 subunit): involved in, IGI with daf-16 (has input sod-3) PMID:19489741; IMP (has input sod-3; has input pde-1; has input pde-5; happens during cellular response to cGMP; happens during cellular response to cGMP) PMID:19489741; IGI with gap-2 (has input daf-7; happens during defense response to Gram-negative bacterium; occurs in ASJ; occurs in ASI) PMID:25303524; IMP (has input daf-7; happens during defense response to Gram-negative bacterium; occurs in ASJ) PMID:25303524
- hel-1 (Spliceosome RNA helicase DDX39B homolog): involved in, IGI with daf-2 PMID:26195740
- hlh-12 (Helix-loop-helix protein hlh-12): involved in, IMP (has input ina-1) PMID:25982859
- hlh-2 (Helix-loop-helix protein hlh-2): involved in, IMP (has input lag-2; occurs in distal tip cell (sensu Nematoda)) PMID:19376107; IMP (has input cdh-3; has input him-4; has input mig-6) PMID:21784067; IMP (has input ina-1) PMID:25982859; IMP (has input lin-12; occurs in hermaphrodite somatic gonadal cell; has input lag-2; occurs in hermaphrodite somatic gonadal cell) PMID:31402303
- hlh-30 (Helix-loop-helix protein 30): involved in, IMP (has input ilys-2) PMID:27184844; IMP (happens during cellular response to toxic substance) PMID:27875098
- hlh-34 (Helix-loop-helix 34): involved in, IMP (has input flp-26; occurs in AVH; has input pdf-2; occurs in AVH) PMID:34165428
- hmg-12 (High mobility group protein hmg-12): involved in, IMP PMID:18430416
- hpl-2 (Chromobox protein homolog hpl-2): involved in, IMP (part of phospholipid metabolic process; has input sms-3; part of phospholipid metabolic process; has input lagr-1) PMID:22185090
- hsf-1 (Heat shock transcription factor hsf-1): involved in, IMP (has input let-70) PMID:26952214; IMP (has input unc-51; has input atg-9; has input atg-18; has input bec-1; has input sqst-1) PMID:28198373; IMP (has input hsp-70; happens during response to heat; has input hsp-16.2; happens during response to heat) PMID:28837599; IMP (has input mir-784; happens during response to heat; has input mir-231; happens during response to heat; has input mir-86) PMID:28837599
- jun-1 (BZIP domain-containing protein;Transcription factor jun-1): involved in, IMP (happens during WBls:0000041; happens during response to starvation; has input aqp-1; has input aqp-1; has input dod-6) PMID:23352664
- kgb-1 (GLH-binding kinase 1): involved in, IMP (has input UniProtKB:R4I3J1; has input ttm-2; has input hsp-4; has input kin-18; has input ttm-5) PMID:21408619; IMP (happens during WBls:0000041; happens during response to starvation; has input aqp-1; has input aqp-1; has input dod-6) PMID:23352664
- kin-2 (cAMP-dependent protein kinase regulatory subunit): acts upstream of, IMP (has input str-1) PMID:18832350 | involved in, IEA
- kin-29 (Serine/threonine-protein kinase kin-29): acts upstream of, IMP (has input str-1) PMID:18832350
- kri-1 (FERM domain-containing protein): involved in, IMP (has input vit-2) PMID:26963674
- lim-6 (LIM/homeobox protein lim-6): involved in, IMP (has input flp-4; has input flp-20; results in development of ASEL) PMID:16099833
- lin-15A (Protein lin-15A): involved in, IMP (has input lin-56; happens during embryo development) PMID:21196525
- lin-29 (C2H2-type domain-containing protein;Zinc finger transcription factor lin-29): involved in, IMP PMID:11114514
- lin-49 (Protein lin-49): involved in, IMP (occurs in ASE; has input die-1) PMID:20923973
- lin-56 (Protein lin-56): involved in, IMP (has input lin-15A; happens during embryo development) PMID:21196525
- lsy-12 (Histone acetyltransferase lsy-12): involved in, IMP (occurs in ASE; has input die-1) PMID:20923973
- lsy-13 (ING family member lsy-13): involved in, IMP (occurs in ASE; has input die-1) PMID:20923973
- lsy-2 (Zinc finger protein lsy-2): involved in, IMP (has input lsy-6) PMID:16291785
- mep-1 (MOG interacting and ectopic P-granules protein 1): involved in, IMP (has input hlh-2) PMID:21784067
- mex-3 (Growth-regulating factor;K Homology domain-containing protein): involved in, IMP (has input rme-2) PMID:15342467
- nipi-3 (Protein nipi-3): involved in, IMP (has input nlp-29; has input nlp-31; part of defense response to fungus) PMID:18394898
- nipi-4 (Protein nipi-4): involved in, IMP (has input nlp-29; has input nlp-31; has input nlp-34; has input cnc-2; has input cnc-4) PMID:22470487
- nsy-1 (Mitogen-activated protein kinase kinase kinase nsy-1;mitogen-activated protein kinase kinase kinase): involved in, IMP (has input clec-85; has input lys-1; has input lys-8; has input nlp-29; has input dod-22) PMID:17526726; IMP (part of defense response to fungus; has input nlp-29) PMID:22470487
- odr-1 (guanylate cyclase): acts upstream of, IMP (has input str-1) PMID:18832350 | involved in, IMP (occurs in AWC) PMID:10571181
- pde-1 (Phosphodiesterase;putative 3',5'-cyclic phosphodiesterase pde-1): involved in, IGI with pde-2, pde-5, pde-3 (has input daf-11) PMID:24015261
- pde-2 (putative 3',5'-cyclic phosphodiesterase pde-2): involved in, IGI with pde-1, pde-5, pde-3 (has input daf-11) PMID:24015261; IBA; IEA
- pde-3 (Phosphodiesterase;putative 3',5'-cyclic phosphodiesterase pde-3): involved in, IGI with pde-1, pde-2, pde-5 (has input daf-11) PMID:24015261
- pde-5 (putative 3',5'-cyclic phosphodiesterase pde-5): involved in, IGI with pde-1, pde-2, pde-3 (has input daf-11) PMID:24015261; IEA
- pdf-1 (Pigment dispersing factor homolog pdf-1): involved in, IMP (occurs in ASJ; has input daf-7; part of adenylate cyclase-modulating G protein-coupled receptor signaling pathway) PMID:30024377
- pdfr-1 (Calcitonin receptor-like protein 1): involved in, IMP (occurs in ASJ; has input daf-7; part of adenylate cyclase-modulating G protein-coupled receptor signaling pathway; part of male mating behavior) PMID:30024377
- pmk-1 (Mitogen-activated protein kinase pmk-1): involved in, IMP (part of defense response to fungus) PMID:22470487
- pop-1 (Protein pop-1): involved in, IMP (has input tbx-35; occurs in MS lineage cell; has input ceh-51; occurs in MS lineage cell) PMID:35660370
- pqm-1 (Zinc finger transcription factor pqm-1): involved in, IMP PMID:31532389
- prmt-1 (Protein arginine N-methyltransferase 1): involved in, IMP (has input sod-3; has input sip-1; has input mtl-1; has input lys-7) PMID:21531333
- rnt-1 (Runt-related transcription factor rnt-1): involved in, IMP (has input dat-1; happens during WBls:0000109; has input cat-2; happens during WBls:0000109) PMID:31083672
- ruvb-1 (RuvB-like 1): involved in, IEA
- sbp-1 (Processed sterol regulatory element binding protein sbp-1): involved in, IMP (has input wdr-5.1) PMID:35140229
- sek-1 (Dual specificity mitogen-activated protein kinase kinase sek-1): involved in, IMP (has input nlp-29) PMID:22470487
- sem-4 (Spalt-like protein sem-4): involved in, IMP (has input sem-2; part of myoblast fate specification) PMID:28614700
- sir-2.1 (NAD-dependent protein deacetylase sir-2.1): involved in, NAS PMID:16777605
- skn-1 (BZIP domain-containing protein;Protein skinhead-1): involved in, IMP (has input gst-1) PMID:23721876
- sma-9 (Transcription factor sma-9): involved in, IMP PMID:25407930
- sptf-1 (Specificity protein transcription factor 1): involved in, IMP (occurs in ASJ; has input trx-1; occurs in ASJ; has input ssu-1) PMID:25769980
- sta-2 (Signal transducer and activator of transcription b): involved in, IMP (has input nlp-29; has input nlp-31; has input nlp-34; has input cnc-2; has input cnc-4) PMID:22470487
- stau-1 (DRBM domain-containing protein): involved in, IMP PMID:23195953
- sur-2 (Mediator of RNA polymerase II transcription subunit 23): involved in, IBA
- sys-1 (Beta-catenin homolog sys-1): involved in, IMP (has input end-1; has input end-3) PMID:17567664
- tax-2 (Cyclic nucleotide-binding domain-containing protein): involved in, IMP (has input daf-7; occurs in ASI; occurs in ASJ) PMID:25303524
- tax-4 (Cyclic nucleotide-gated channel): involved in, IMP (has input daf-7; occurs in ASI; occurs in ASJ) PMID:25303524
- tdp-1 (Tar DNA-binding protein homolog 1): involved in, IGI with daf-2 (has input sod-3) PMID:22792076
- tir-1 (ADP-ribosyl cyclase/cyclic ADP-ribose hydrolase;NAD(+) hydrolase tir-1;Sterile alpha and TIR motif-containing protein 1): involved in, IMP (has input clec-85; has input lys-1) PMID:17526726
- tmem-135 (Transmembrane protein 135 homolog): acts upstream of or within, IDA PMID:21151927
- tpa-1 (Protein kinase C-like 1): involved in, IMP (part of defense response to fungus) PMID:22470487
- unc-43 (Calcium/calmodulin-dependent protein kinase II association-domain domain-containing protein;Calcium/calmodulin-dependent protein kinase type II): involved in, IMP (occurs in AWC) PMID:10571181
- unc-89 (Muscle M-line assembly protein unc-89): involved in, IMP (has input mei-1) PMID:22621901
- usp-46 (Ubiquitin carboxyl-terminal hydrolase 46): involved in, IDA (has input glr-1; occurs in ventral nerve cord) PMID:24356955
- wdr-20 (WD repeat-containing protein 20 homolog;WD_REPEATS_REGION domain-containing protein): involved in, IDA (has input glr-1; occurs in ventral nerve cord; occurs in interneuron; has input wdr-48) PMID:24356955
- wdr-48 (WD repeat-containing protein 48 homolog): involved in, IDA (has input glr-1; occurs in ventral nerve cord; occurs in interneuron) PMID:24356955
- wnk-1 (Serine/threonine-protein kinase WNK): acts upstream of, IMP (has input gpdh-1; part of hyperosmotic salinity response) PMID:23076791
- zip-2 (Transcription factor zip-2): involved in, IMP (happens during defense response to Gram-negative bacterium; has input irg-1) PMID:25274306
- zmp-2 (Matrix metalloproteinase-B): involved in, IMP (has input vit-6) PMID:24957743
- ztf-16 (Zinc finger protein ztf-16): involved in, IMP (has input ztf-16) PMID:22298710
- ztf-6 (Zinc finger protein ztf-6): involved in, IMP (occurs in dopaminergic neuron; has input dat-1) PMID:29301976

Complexes and other annotated entities (2):
- daf-16-sir-2.1 complex: involved in, NAS PMID:16777605
- gls-1-gld-3 complex: involved in, IMP PMID:19461891

Further genes annotated to more specific terms (48):
- acr-2 (Acetylcholine receptor subunit beta-type acr-2)
- ced-3 (Cell death protein 3 subunit p17)
- ced-4 (Cell death protein 4)
- crn-4 (3'-5' exonuclease crn-4)
- daz-1 (DAZ protein 1)
- egc-2 (CCHC-type domain-containing protein)
- eif-3.G (Eukaryotic translation initiation factor 3 subunit G)
- elb-1 (Ubiquitin-like domain-containing protein)
- eri-1 (3'-5' exonuclease eri-1)
- F44A2.5 (MIF4G domain-containing protein)
- fib-1 (rRNA 2'-O-methyltransferase fibrillarin)
- gld-1 (Female germline-specific tumor suppressor gld-1)
- ife-2 (Eukaryotic translation initiation factor 4E-2)
- imph-1 (K Homology domain-containing protein)
- jmjd-4 (Jumonji domain-containing protein 4)
- K08D12.3 (CCHC-type domain-containing protein)
- larp-1 (La-related protein 1)
- larp-5 (HTH La-type RNA-binding domain-containing protein)
- let-363 (Target of rapamycin homolog)
- lex-1 (Tat-binding homolog 7)
- lin-28 (Protein lin-28)
- M02B7.2 (Exonuclease domain-containing protein)
- mak-2 (MAP kinase-activated protein kinase mak-2)
- meic-1 (Gamma-tubulin complex component)
- metl-5 (rRNA N(6)-adenosine-methyltransferase metl-5)
- mxt-1 (Eukaryotic translation initiation factor 4E-binding protein Mextli homolog)
- nck-1 (NCK (Non-Catalytic region of tyrosine Kinase) adaptor protein family)
- nrde-2 (Nuclear exosome regulator NRDE2)
- nsun-1 (26S rRNA (cytosine-C(5))-methyltransferase nsun-1)
- paxt-1 (Partner of xrn-2 protein 1)
- pha-4 (Defective pharyngeal development protein 4)
- R02D3.8 (Exonuclease domain-containing protein)
- rpl-5 (Large ribosomal subunit protein uL18)
- smg-4 (UPF3 domain-containing protein)
- snf-12 (Sodium-dependent transporter snf-12)
- ssb-1 (Lupus La protein)
- sul-1 (Putative extracellular sulfatase Sulf-1 homolog)
- taco-1 (Transcriptional regulatory protein)
- tam-1 (RING-type domain-containing protein)
- teg-1 (GYF domain-containing protein)
- tent-5 (polynucleotide adenylyltransferase)
- tomm-70 (Mitochondrial import receptor subunit tomm-70)
- unc-62 (Homeobox protein unc-62)
- wdr-5.1 (WD repeat-containing protein wdr-5.1)
- xrn-2 (5'-3' exoribonuclease 2 homolog)
- Y43B11AR.3 (TruB_N domain-containing protein)
- ZK1010.2 (DUF155 domain-containing protein)
- ZK1236.1 (Translation factor GUF1 homolog, mitochondrial)

GO term: positive regulation of gene expression
Any process that increases the frequency, rate or extent of gene expression. Gene expression is the process in which a gene's coding sequence is converted into a mature gene product (protein or RNA).
Identifier: GO:0010628
Parent terms: is a regulation of gene expression; is a positive regulation of macromolecule biosynthetic process
Regulates: positively regulates gene expression
Child terms with annotated genes: positive regulation of cytokine production (2); positive regulation of production of molecular mediator of immune response (3); negative regulation of heterochromatin formation (4); positive regulation of RNA splicing (2); positive regulation of translation (26); negative regulation of post-transcriptional gene silencing (6); negative regulation of gene silencing by regulatory ncRNA (9); positive regulation of gene expression, epigenetic (3); negative regulation of mRNA catabolic process (7); positive regulation of protein maturation (2); positive regulation of miRNA processing (1); positive regulation of 3'-UTR-mediated mRNA stabilization (1)
